Organism: Candidozyma auris
Source: Gene Ontology annotations
Aspect: cellular component
Evidence codes: IEA electronic annotation

Genes annotated directly (2):
- B9J08_000023: part of, IEA
- B9J08_000602: part of, IEA

GO term: NVT complex
A protein complex that is capable of contributing to protein localization by the NVT pathway. In fission yeast, the Nvt complex consists of Ape2, Lap2 and Nbr1.
Identifier: GO:0061957
Parent terms: is a protein-containing complex
